Phenotype: metal resistance: decreased (lanthanum(3+))
Species: Saccharomyces cerevisiae S288C
Database: Saccharomyces Genome Database phenotype annotations
Parent terms: is a metal resistance: decreased

Genes whose perturbation gives this phenotype (14):
- VMA2 (H(+)-transporting V1 sector ATPase subunit B): null, classical genetics, increased sensitivity for mutants knocked out for subunits of the vacuolar membrane ATPase complex t PMID:37630673
- VMA13 (H(+)-transporting V1 sector ATPase subunit H): null, classical genetics, increased sensitivity for mutants knocked out for subunits of the vacuolar membrane ATPase complex t PMID:37630673
- VMA9 (H(+)-transporting V0 sector ATPase subunit e): null, classical genetics, increased sensitivity for mutants knocked out for subunits of the vacuolar membrane ATPase complex t PMID:37630673
- VMA4 (H(+)-transporting V1 sector ATPase subunit E): null, classical genetics, increased sensitivity for mutants knocked out for subunits of the vacuolar membrane ATPase complex t PMID:37630673
- VMA7 (H(+)-transporting V1 sector ATPase subunit F): null, classical genetics, increased sensitivity for mutants knocked out for subunits of the vacuolar membrane ATPase complex t PMID:37630673
- VMA21 (Vma21p): null, classical genetics, increased sensitivity for mutants knocked out for subunits of the vacuolar membrane ATPase complex t PMID:37630673
- VMA22 (Vma22p): null, classical genetics, increased sensitivity for mutants knocked out for subunits of the vacuolar membrane ATPase complex t PMID:37630673
- CSH1 (mannosylinositol phosphorylceramide synthase catalytic subunit CSH1): null, classical genetics, lanthanum trichloride, decreased resistance to lanthanum(3+) and other lanthanides; rescued by the addition of 100 mM Ca2+ PMID:39313325
- VMA1 (H(+)-transporting V1 sector ATPase subunit A): null, classical genetics, increased sensitivity for mutants knocked out for subunits of the vacuolar membrane ATPase complex t PMID:37630673
- VMA16 (H(+)-transporting V0 sector ATPase subunit c''): null, classical genetics, increased sensitivity for mutants knocked out for subunits of the vacuolar membrane ATPase complex t PMID:37630673
- VMA5 (H(+)-transporting V1 sector ATPase subunit C): null, classical genetics, increased sensitivity for mutants knocked out for subunits of the vacuolar membrane ATPase complex t PMID:37630673
- CSG2 (mannosylinositol phosphorylceramide synthase regulatory subunit): null, classical genetics, lanthanum trichloride, decreased resistance to lanthanum(3+) and other lanthanides; rescued by the addition of 100 mM Ca2+ PMID:39313325
- VMA3 (H(+)-transporting V0 sector ATPase subunit c): null, classical genetics, increased sensitivity for mutants knocked out for subunits of the vacuolar membrane ATPase complex t PMID:37630673
- SUR1 (mannosylinositol phosphorylceramide synthase catalytic subunit SUR1): null, classical genetics, lanthanum trichloride, decreased resistance to lanthanum(3+) and other lanthanides; rescued by the addition of 100 mM Ca2+ PMID:39313325
